microRNA set: VSNL1
Species: Homo sapiens
Database: miEAA, miRTarBase mature

microRNAs (36):
hsa-miR-22-3p, hsa-miR-6867-5p, hsa-miR-181b-5p, hsa-miR-5087, hsa-miR-6873-5p, hsa-miR-6864-3p, hsa-miR-147a, hsa-miR-16-2-3p, hsa-miR-8054, hsa-miR-5585-3p, hsa-miR-599, hsa-miR-520g-5p, hsa-miR-4771, hsa-miR-3672, hsa-miR-548k, hsa-miR-548n, hsa-miR-574-5p, hsa-miR-518e-3p, hsa-miR-1273h-3p, hsa-miR-3166, hsa-miR-8068, hsa-miR-3158-5p, hsa-miR-2113, hsa-miR-548av-5p, hsa-miR-4703-5p,
hsa-miR-587, hsa-miR-3161, hsa-miR-873-3p, hsa-miR-4494, hsa-miR-4790-3p, hsa-miR-3942-5p, hsa-miR-195-3p, hsa-miR-5010-3p, hsa-miR-1257, hsa-miR-4499, hsa-miR-6818-5p
